Drugs and their targets in the Therapeutic Target Database (DSigDB)
Organism: Homo sapiens

Tetradecylphosphonic acid: inhibitor of LPAR1
CHEMBL363935: inhibitor of LPAR1
CHEMBL187402: inhibitor of LPAR1
CHEMBL188081: inhibitor of LPAR1
Dodecylphosphonic acid: inhibitor of LPAR1
Decylphosphonic acid: inhibitor of LPAR1
CHEMBL190430: inhibitor of LPAR1
Dodecyl dihydrogen phosphate: inhibitor of LPAR1
CHEMBL363776: inhibitor of LPAR1
Tetradecyl dihydrogen phosphate: inhibitor of LPAR1
CHEMBL190484: inhibitor of LPAR1
CHEMBL188591: inhibitor of LPAR1
Thiophosphoric acid decyl ester: inhibitor of LPAR1
CHEMBL191365: inhibitor of LPAR1
CHEMBL188859: inhibitor of LPAR1
gemfibrozil: activator of LPL; drug s of LPL
clofibrate: activator of LPL; drug s of LPL
Tetradecane: inhibitor of LSS
CHEMBL132091: inhibitor of LSS
Ro 48-8071: inhibitor of LSS
lanosterol: inhibitor of LSS
Benzthiazole compound, 33e: inhibitor of LTA4H
4-amino-N-[4-(benzyloxy)phenyl]butanamide: inhibitor of LTA4H
CHEMBL567267: inhibitor of LTA4H
CHEMBL565789: inhibitor of LTA4H; drug s of LTA4H
1-(4-Phenoxyphenyl)piperazine: inhibitor of LTA4H
CHEMBL518118: inhibitor of LTA4H
3fuj: inhibitor of LTA4H
4-(4-butoxyphenoxy)phenol: inhibitor of LTA4H
CHEMBL478549: inhibitor of LTA4H
4-(4-Fluorobenzoyl)pyridine: inhibitor of LTA4H
Amino acid analog, 4e: inhibitor of LTA4H
Benzoxazole compound, 10c: inhibitor of LTA4H
CHEMBL1098820: inhibitor of LTA4H
CHEMBL578131: inhibitor of LTA4H
CHEMBL477513: inhibitor of LTA4H
CHEMBL571091: inhibitor of LTA4H
4-(4-propoxyphenoxy)phenol: inhibitor of LTA4H
CHEMBL478298: inhibitor of LTA4H
Phenyl-pyridin-3-ylmethyl-amine: inhibitor of LTA4H
